Organism: Drosophila melanogaster
Source: FlyEnrichr library GO Molecular Function 2018
Set type: genes annotated to a Gene Ontology molecular function

Genes (38):
- Acat2 (Acetyl-CoA acetyltransferase 2)
- Adh (Alcohol dehydrogenase)
- CG10748 (uncharacterized protein)
- CG10749 (uncharacterized protein)
- CG12116 (uncharacterized protein)
- CG1236 (uncharacterized protein)
- CG13833 (uncharacterized protein)
- CG15093 (uncharacterized protein)
- CG17121 (uncharacterized protein)
- CG31673 (uncharacterized protein)
- CG31674 (uncharacterized protein)
- CG6287 (uncharacterized protein)
- CG7322 (uncharacterized protein)
- CG7724 (uncharacterized protein)
- CG7848 (uncharacterized protein)
- CG9331 (uncharacterized protein)
- Fdh (Formaldehyde dehydrogenase)
- firl (firelighter)
- Gmer (GDP-4-keto-6-deoxy-D-mannose 3,5-epimerase/4-reductase)
- Hmgcr (HMG Coenzyme A reductase)
- Idh (Isocitrate dehydrogenase)
- Kdsr (3-ketodihydrosphingosine reductase)
- Mdh1 (Malate dehydrogenase 1)
- Mdh2 (Malate dehydrogenase 2)
- Men (Malic enzyme)
- Men-b (Malic enzyme b)
- Menl-1 (Malic enzyme like-1)
- Menl-2 (Malic enzyme like-2)
- Mtpbeta (Mitochondrial trifunctional protein beta subunit)
- Ndf (Nucleosome-destabilizing factor)
- Pdh (Photoreceptor dehydrogenase)
- ras (raspberry)
- rdhB (retinol dehydrogenase B)
- scu (scully)
- sgl (sugarless)
- sni (sniffer)
- Sptr (Sepiapterin reductase)
- Zw (Zwischenferment)

Set: oxidoreductase activity, acting on the CH-OH group of donors, NAD or NADP as acceptor (GO:0016616)
